GO term: nucleobase-containing compound transmembrane transporter activity
Species: Homo sapiens
Database: Gene Ontology annotations
Description: Enables the transfer of nucleobases, nucleosides, nucleotides and nucleic acids from one side of a membrane to the other.
Identifier: GO:0015932
Parent terms: is a transmembrane transporter activity
Child terms with annotated genes: nucleoside transmembrane transporter activity (10); nucleotide-sugar transmembrane transporter activity (14); acetyl-CoA transmembrane transporter activity (2); nucleotide transmembrane transporter activity (32); coenzyme A transmembrane transporter activity (3); ABC-type fatty-acyl-CoA transporter activity (1); nucleic acid transmembrane transporter activity (2)
Aspect: molecular function
Evidence codes: IEA electronic annotation

Genes annotated directly: enables, IEA (5):
- SLC25A42 (solute carrier family 25 member 42)
- SLC25A43 (solute carrier family 25 member 43)
- SLC25A41 (solute carrier family 25 member 41)
- SLC25A19 (solute carrier family 25 member 19)
- SLC25A16 (solute carrier family 25 member 16)

Further genes annotated to more specific terms (54):
ABCC11, ABCC4, ABCC5, ABCD1, ANKH, LRRC8A, PANX1, SIDT1, SIDT2, SLC17A9, SLC19A1, SLC22A1, SLC22A2, SLC25A17, SLC25A23, SLC25A24, SLC25A25, SLC25A26, SLC25A31, SLC25A32, SLC25A33, SLC25A36, SLC25A4, SLC25A47, SLC25A5,
SLC25A51, SLC25A52, SLC25A53, SLC25A6, SLC28A1, SLC28A2, SLC28A3, SLC29A1, SLC29A2, SLC29A3, SLC29A4, SLC33A1, SLC35A1, SLC35A2, SLC35A3, SLC35A4, SLC35A5, SLC35B1, SLC35B2, SLC35B3, SLC35B4, SLC35C1, SLC35D1, SLC35D2, SLC35D3,
SLC35D4, SLC35E3, SLC35G3, SLC46A2
